AT3G25990 binding targets
Arabidopsis thaliana, Plant Cistrome DAP-seq (O'Malley et al. 2016)

Family: Trihelix
Product: Homeodomain-like superfamily protein
GEO sample: GSM1925669
Assay: DAP-seq on native, methylated leaf genomic DNA
Peaks: 124
Target rule: peak summit from 1,000 bp upstream to 200 bp downstream of the gene start

Genes with a peak near their start (50):
AT3G60910, AT1G63140, CYP78A10, AT1G49700, PCK1, AT2G08986, AT3G58330, AT2G46040, HB34, AT2G14710, AFB2, FLA8, AT3G13437, AT3G41979, OZF2, CCR1, AT5G11090, AT4G03635, AT5G66052, AT2G18938, FLA10, GRP7, TIR1, AIB, AT1G75295,
AT3G41761, AT4G03940, XERICO, AFB3, PI4K GAMMA 7, ROC3, HB23, AT2G01023, OZF1, AT1G26270, AT5G26360, EMB2816, HB6, ROC1, HAT3, AT5G53144, AT1G21940, AT2G46050, AT1G67238, AT3G54830, AT3G60340, AT5G25280, AT1G33710, AT4G33670, AT3G15900
